Organism: Homo sapiens
Source: Enrichr library BioPlex 2017
Set type: proteins that physically interact with the named protein or belong to its complex
Resource: http://bioplex.hms.harvard.edu/

Genes (19):
- AKTIP (AKT interacting protein)
- CHMP2A (charged multivesicular body protein 2A)
- HSPA14 (heat shock protein family A (Hsp70) member 14)
- KDM5C (lysine demethylase 5C)
- KIF1A (kinesin family member 1A)
- KLHL11 (kelch like family member 11)
- LIMD1 (LIM domain containing 1)
- LIMK2 (LIM domain kinase 2)
- MKS1 (MKS transition zone complex subunit 1)
- MTA2 (metastasis associated 1 family member 2)
- MYO1F (myosin IF)
- OTUD5 (OTU deubiquitinase 5)
- PIAS1 (protein inhibitor of activated STAT 1)
- PPP2R1B (protein phosphatase 2 scaffold subunit Abeta)
- PPP2R2D (protein phosphatase 2 regulatory subunit Bdelta)
- TRIM10 (tripartite motif containing 10)
- USP7 (ubiquitin specific peptidase 7)
- WDR20 (WD repeat domain 20)
- ZMYM2 (zinc finger MYM-type containing 2)

Gene list: TRIM35
